Disease: multiple mitochondrial dysfunctions syndrome 6
Species: Mus musculus
Database: Alliance of Genome Resources disease annotations
Description: A multiple mitochondrial dysfunctions syndrome that is characterized by hypotonia, inability to walk, poor speech, intellectual disability, and motor abnormalities, such as ataxia, dystonia, and spasticity with onset in early childhood and has material basis in autosomal recessive homozygous or compound heterozygous mutation in the PMPCB gene on chromosome 7q22.
Identifier: DOID:0070332
Synonyms: MMDS6; PMPCB-related condition; PMPCB-related mitochondrial disorder
Parent terms: is a autosomal recessive disease; is a multiple mitochondrial dysfunctions syndrome
Evidence codes: IEA electronic annotation

Associated genes (2):
- Uqcrc1 (ubiquinol-cytochrome c reductase core protein 1): implicated via orthology, IEA based on MAS1 (Sce)
- Pmpcb (peptidase (mitochondrial processing) beta): implicated via orthology, IEA based on MAS1 (Sce), PMPCB (Hsa)
